nitric oxide catabolic process
Candida albicans SC5314, Gene Ontology annotations

The chemical reactions and pathways resulting in the breakdown of nitric oxide, nitrogen monoxide (NO), a colorless gas only slightly soluble in water.

Identifier: GO:0046210
Synonyms: nitric oxide breakdown; nitric oxide catabolism; nitric oxide degradation
Parent terms: is a catabolic process; is a nitric oxide metabolic process
Aspect: biological process
Evidence codes: IBA biological aspect of ancestor; IMP mutant phenotype

Genes annotated directly (1):
- YHB1 (Yhb1p): acts upstream of or within, IMP PMID:15189992 | involved in, IBA

Genes annotated directly: involved in, IBA (4):
CAALFM_C103870CA, CAALFM_C202230CA, YHB4, YHB5
